# EZR

Organism: Homo sapiens
Source: Harmonizome dataset Pathway Commons Protein-Protein Interactions
Set type: interacting protein
Association: protein-protein associations from low-throughput or high-throughput protein-protein interaction data
Measurement: association by data aggregation

ezrin. The cytoplasmic peripheral membrane protein encoded by this gene functions as a protein-tyrosine kinase substrate in microvilli. As a member of the ERM protein family, this protein serves as an intermediate between the plasma membrane and the actin cytoskeleton. This protein plays a key role in cell surface structure adhesion, migration and organization, and it has been implicated in various human cancers. A pseudogene located on chromosome 3 has been identified for this gene. Alternatively spliced variants have also been described for this gene. [provided by RefSeq, Jul 2008] (NCBI Entrez Gene Database, 7430)

Genes (1281):
AAK1, AAR2, AARS1, ABAT, ABCD3, ABCF1, ABO, ACAA1, ACACA, ACAD9, ACADM, ACLY, ACO2, ACOX1, ACSL4, ACSS2, ACTA2, ACTB, ACTBL2, ACTC1, ACTG1, ACTN1, ACTN4, ACTR1A, ACTR3,
ADD1, ADORA2B, ADRA1B, AGL, AGO1, AGO2, AGR2, AHCY, AHNAK, AIFM1, AIMP1, AIMP2, AKR7A2, AKT1, AKT2, ALB, ALDH2, ALDH3A2, ALDH9A1, ALDOA, ALDOC, ALYREF, AMPD1, ANAPC1, ANAPC2,
ANAPC4, ANAPC7, ANK2, ANP32A, ANP32B, ANPEP, ANXA1, ANXA11, ANXA2, ANXA4, ANXA6, ANXA7, ANXA8, ANXA8L1, AP1B1, AP2A1, AP2A2, AP2B1, AP2M1, AP3D1, AP3S1, APEX1, APOBEC3B, APOL2, ARCN1,
ARF1, ARF4, ARF5, ARF6, ARFGEF2, ARG1, ARHGAP1, ARHGDIA, ARHGDIB, ARHGEF10L, ARHGEF7, ARL2, ARPC3, ARPC4, ARRB1, ASAH1, ASB6, ASNS, ATG3, ATG4B, ATG7, ATIC, ATP1A1, ATP1B3, ATP2A2,
ATP5F1A, ATP5F1B, ATP5F1C, ATP5MG, ATP5PO, ATP6V1A, ATP6V1B2, ATP6V1C1, ATP6V1E1, ATP6V1H, AURKA, AURKB, AXIN1, AZI2, BABAM2, BAG3, BAG6, BCAP31, BCKDHA, BID, BMP2K, BPNT1, BRCA1, BRIX1, BSG,
BUB3, BZW1, BZW2, C11ORF48, C11orf58, C18orf32, C1QBP, CA2, CAD, CALCOCO2, CALML5, CALR, CAMK1D, CAMK2D, CAMK2G, CAMKK2, CAND1, CANX, CAPG, CAPN1, CAPN6, CAPRIN1, CAPZA1, CAPZA2, CAPZB,
CARM1, CASP10, CASP3, CASP8, CAT, CAVIN1, CBR3, CBS, CCDC22, CCNA2, CCNB1, CCNB2, CCNO, CCT2, CCT3, CCT4, CCT6A, CCT7, CCT8, CD44, CD46, CD63, CD81, CD9, CDC23,
CDC25C, CDC27, CDC42, CDC42BPB, CDC5L, CDC73, CDCP1, CDH1, CDK1, CDK17, CDK2, CDK3, CDK4, CDK5, CDKN1B, CDKN1C, CES2, CFL1, CFTR, CHLSN, CHMP2A, CHMP4B, CIRBP, CKAP4, CKS1B,
CKS2, CLDN3, CLIC1, CLIC5, CLINT1, CLTA, CLTC, CLTCL1, CNDP2, CNN2, CNOT8, COASY, COBLL1, COG1, COG4, COG6, COMMD5, COPA, COPB1, COPB2, COPE, COPG1, COPG2, COPS2, COPS3,
COPS4, COPS5, COPS6, COPS7A, COPS7B, COPS8, COPZ1, CORO1C, COXFA4, CPNE1, CPS1, CPSF6, CRKL, CROCC, CS, CSE1L, CSK, CSNK2A1, CST4, CSTA, CSTB, CTNNA1, CTNNB1, CTPS1, CTSA,
CTSD, CTTN, CUL2, CUL3, CUL4A, CYFIP1, CYP2C8, CYP4Z2P, DAGLB, DARS1, DAZAP1, DCC, DCD, DCPH1, DCTN2, DDB1, DDOST, DDR1, DDX1, DDX17, DDX20, DDX21, DDX3X, DDX5, DGAT2L7P,
DGKQ, DHX15, DHX29, DHX30, DHX9, DLAT, DLD, DLG1, DLST, DNAAF5, DNAJB1, DNAJC10, DNAJC13, DNM1L, DNM2, DOCK1, DOCK5, DOK1, DRG1, DSC1, DSC2, DSG1, DSP, DSTN, DTD1,
DTYMK, DUT, DVL1, DVL2, DVL3, DYNC1H1, DYNC1I2, DYNC1LI1, DYNC1LI2, DYNLL1, ECH1, ECPAS, EEF1A1, EEF1A2, EEF1B2, EEF1D, EEF1G, EEF2, EFHD2, EFTUD2, EGFR, EHD1, EHD4, EIF2B1, EIF2B2,
EIF2B4, EIF2S2, EIF2S3, EIF3A, EIF3B, EIF3C, EIF3D, EIF3E, EIF3G, EIF3H, EIF3I, EIF3L, EIF3M, EIF4A1, EIF4E3, EIF4G1, EIF4G3, EIF5A, EIF5A2, ELAVL1, ELMO1, EML4, ENO1, ENO2, EPB41,
EPB41L1, EPB41L2, EPCAM, EPDR1, EPPK1, EPRS1, ESPL1, ESYT1, ETFA, EWSR1, EXOC4, EXOSC10, EXOSC9, F7, FADD, FAM120A, FAM91A1, FANCD2, FANCI, FAS, FASLG, FASN, FBXO22, FBXO6, FCHO2,
FCSK, FEN1, FER, FERMT2, FES, FH, FIG4, FIS1, FKBP1A, FKBP9, FLCN, FLG2, FLII, FLNA, FLNB, FLNC, FN1, FNIP1, FNTA, FNTB, FOLR1, FTSJ3, FUBP1, FUS, G3BP1,
G6PD, GABARAP, GABARAPL1, GABARAPL2, GAK, GANAB, GAPDH, GARS1, GART, GBE1, GCN1, GDI1, GDI2, GEMIN4, GEMIN5, GET3, GET4, GFAP, GLMN, GNAI2, GNB1, GNB2, GNB4, GNE, GNL3,
GNPDA1, GOLGB1, GOT1, GPA33, GPC6, GPI, GPN1, GPRC5A, GRK2, GRWD1, GSK3A, GSK3B, GSN, GSTP1, GTF2I, GTF3C4, GYG1, GYS1, GZMM, H1-10, H1-2, H2AC4, H2AZ1, H2BC13, H2BC21,
H4C6, HACD3, HADHA, HADHB, HAX1, HDAC6, HDHD5, HEBP2, HEXA, HEXB, HLA-A, HLA-B, HMGB1, HNRNPA1, HNRNPA1L2, HNRNPA2B1, HNRNPA3, HNRNPAB, HNRNPC, HNRNPD, HNRNPDL, HNRNPF, HNRNPH1, HNRNPH2, HNRNPH3,
HNRNPK, HNRNPL, HNRNPM, HNRNPR, HNRNPU, HNRNPUL1, HPRT1, HRNR, HSD17B10, HSD17B4, HSP90AA1, HSP90AA2P, HSP90AB1, HSP90B1, HSPA1B, HSPA1L, HSPA4, HSPA5, HSPA6, HSPA7, HSPA8, HSPA9, HSPB1, HSPD1, HSPE1,
HSPH1, HTT, HUWE1, HYOU1, IARS1, ICAM1, ICAM2, ICAM3, IDE, IDH1, IDH2, IDS, IFIT5, IFRD1, IGF2BP1, IGF2BP2, IGF2BP3, IGHG2, IGHM, IGKV1-5, IKBKE, ILF2, ILF3, IMPDH2, INPP4B,
IPO4, IPO5, IPO7, IQGAP1, IQGAP2, IQGAP3, ISG15, ITGA2, ITGA3, ITGA6, ITGAV, ITGB1, ITGB4, ITGB5, IWS1, JUP, KARS1, KBTBD6, KEAP1, KHDRBS1, KHSRP, KIF24, KIF5A, KIF5B, KLC1,
KLC4, KNTC1, KPNB1, KRAS, KRT1, KRT10, KRT13, KRT14, KRT15, KRT16, KRT17, KRT18, KRT19, KRT2, KRT24, KRT3, KRT4, KRT5, KRT6A, KRT6B, KRT6C, KRT7, KRT75, KRT76, KRT77,
KRT78, KRT8, KRT80, KRT82, KRT9, KTN1, KYAT3, KYNU, L1CAM, LAMB2, LAMP1, LAP3, LARP1, LARP4B, LARS1, LASP1, LCK, LDHA, LDHB, LETM2, LGALS3BP, LGALS4, LGALS7B, LGMN, LIMA1,
LIMS1, LMNA, LPCAT2, LRRC57, LRRFIP1, LRRK2, LSM2, LTN1, LYAR, LYZ, MAD1L1, MAGED2, MAP1B, MAP3K11, MAP3K8, MAP4, MAP7, MAPK1, MAPK10, MAPK14, MAPK3, MAPK8, MAPRE1, MARCKS, MARCKSL1,
MARK2, MARK3, MARK4, MARS1, MATR3, MC1R, MCAM, MCC, MCM3, MCM5, MDH2, MDM2, MDN1, MED14, MELK, MIF, MINPP1, MISP, MLEC, MOGS, MOV10, MPP3, MRE11, MROH1, MSH6,
MSN, MTHFD1, MUC13, MVB12A, MVP, MX1, MYBBP1A, MYH10, MYH11, MYH14, MYH9, MYL12A, MYL12B, MYL6, MYL6B, MYO1A, MYO1B, MYO1C, MYO1D, MYO1E, MYO1F, MYO6, NAA15, NACA, NADSYN1,
NAP1L1, NAP1L4, NAT10, NBR1, NCAPG, NCKAP1, NCOA7, NEDD4, NEK9, NEXN, NF2, NHERF1, NHERF2, NIF3L1, NIPSNAP1, NIPSNAP2, NME1, NME2, NONO, NOP2, NPEPPS, NPM1, NQO2, NSD2, NSDHL,
NSMAF, NSUN2, NTN1, NTPCR, NUAK1, NUCLEOLIN, NUDC, NUDT1, NUDT21, NUMA1, NUP210, NUP214, NUP88, NXF1, OGFOD1, OLA1, OPA1, OSBP, OTUB1, OXSR1, P4HB, PABPC1, PABPC4, PABPN1, PAICS,
PALLD, PALM2AKAP2, PCBD1, PCBP1, PCBP2, PCK2, PCNA, PDCD10, PDCD6, PDCD6IP, PDIA3, PDIA4, PDIA6, PDLIM7, PDPK1, PDXK, PFKFB2, PFKL, PFKM, PFKP, PFN1, PFN2, PGAM2, PGK1, PGM2,
PHACTR4, PHB1, PHGDH, PHLPP2, PIGK, PIK3R1, PIM1, PINX1, PIP, PIP4K2A, PIP4K2B, PIP4K2C, PIP5K1A, PIP5K1B, PIP5K1C, PITPNB, PKLR, PKM, PKMYT1, PKN1, PKN2, PKP1, PLA2G4A, PLAA, PLCB3,
PLCD3, PLEC, PLEK2, PLIN3, PLOD1, PLOD3, PLS1, PLS3, PLXNB2, POF1B, POLR1A, POLR1C, POLR2A, PPIA, PPIB, PPL, PPP1CA, PPP1R12A, PPP2CA, PPP2R1A, PPP2R2A, PPP2R2B, PPP2R2D, PPP5C, PRDX1,
PRDX2, PRDX3, PRDX4, PRDX6, PRKAA1, PRKAA2, PRKAB1, PRKAB2, PRKACA, PRKAG1, PRKAG2, PRKAR2A, PRKCA, PRKCD, PRKCI, PRKCQ, PRKCSH, PRKDC, PRMT1, PRMT5, PRPF19, PRPF38B, PRPF39, PRPF6, PRPF8,
PRPH, PRPS2, PRRC1, PRRC2C, PRX, PRXL2A, PSMA2, PSMA4, PSMA5, PSMA6, PSMA7, PSMB1, PSMB2, PSMB4, PSMB5, PSMC1, PSMC2, PSMC3, PSMC4, PSMC5, PSMC6, PSMD1, PSMD11, PSMD12, PSMD13,
PSMD2, PSMD3, PSMD4, PSMD6, PTBP1, PTEN, PTER, PTGES2, PTGFRN, PTK2, PTK2B, PTPRC, PTTG1IP, PUF60, PUS1, PWP1, PYGB, PYGL, QARS, QPCT, RAB10, RAB11A, RAB11B, RAB12, RAB14,
RAB15, RAB1A, RAB21, RAB33B, RAB39A, RAB5A, RAB5B, RAB5C, RAB6A, RAB7A, RAB8A, RABL6, RAC1, RAC2, RACK1, RALB, RAN, RANBP2, RANBP6, RANGAP1, RAP2C, RARS1, RBBP4, RBBP6, RBBP7,
RBM14, RBM34, RBM39, RBMXL2, RCBTB1, RCC2, RCN2, RDX, RHOA, RHOB, RHOC, RHOG, RIC8A, RIGI, RIPK2, RO60, ROCK1, ROCK2, RPL10, RPL10A, RPL10L, RPL11, RPL12, RPL13, RPL13A,
RPL14, RPL15, RPL17, RPL18, RPL18A, RPL19, RPL21, RPL22, RPL23, RPL23A, RPL24, RPL27, RPL27A, RPL28, RPL3, RPL30, RPL31, RPL35A, RPL36, RPL37A, RPL38, RPL4, RPL5, RPL6, RPL7,
RPL7A, RPL8, RPLP0, RPLP1, RPLP2, RPN1, RPN2, RPRD1B, RPS10, RPS11, RPS12, RPS13, RPS14, RPS15A, RPS16, RPS17, RPS18, RPS19, RPS2, RPS20, RPS21, RPS23, RPS24, RPS25, RPS26,
RPS27, RPS28, RPS29, RPS3, RPS3A, RPS4X, RPS5, RPS6, RPS6KA1, RPS6KA3, RPS6KA4, RPS6KA6, RPS7, RPS8, RPS9, RPSA, RPTN, RRAS, RRBP1, RSL1D1, RSU1, RTCB, RUVBL1, RUVBL2, S100A11,
S100A16, S100A8, S100A9, S100P, SAMHD1, SAR1B, SARNP, SARS1, SART3, SCP2, SCRIB, SCYL3, SDC2, SDCBP, SDHA, SDHB, SEC22B, SEC23A, SEC24A, SEC24B, SEC24C, SEC31A, SELENBP1, SELL, SELP,
SEPTIN11, SEPTIN2, SEPTIN7, SEPTIN9, SERBP1, SERPINB1, SERPINB13, SERPINB2, SERPINB3, SERPINB4, SERPINB5, SERPINB6, SERPINH1, SET, SETD3, SF3A1, SF3B1, SF3B2, SF3B3, SF3B4, SFN, SFPQ, SGK1, SGPL1, SGTA,
SH3GL2, SHMT2, SIK2, SIK3, SIN3A, SKP1, SKP2, SLC12A2, SLC1A5, SLC25A11, SLC25A3, SLC25A5, SLC2A1, SLC2A14, SLC2A3, SLC3A2, SLC7A1, SLC9A1, SLK, SMC4, SMG1, SNRNP200, SNRNP40, SNRNP70, SNRPB,
SNRPC, SNRPD1, SNRPD2, SNRPD3, SNRPE, SNRPG, SNX1, SNX2, SNX27, SORBS1, SPECC1, SPN, SPR, SPRR2A, SPRR2B, SPRR2E, SPTA1, SPTAN1, SPTBN1, SPTBN2, SQSTM1, SRC, SRP14, SRP54, SRP68,
SRP72, SRP9, SRPK1, SRRT, SRSF1, SRSF3, SRSF5, SRSF7, SSB, SSBP1, SSR4, SSRP1, ST13P4, STARD10, STAT1, STAT3, STAU1, STBD1, STIP1, STK10, STK3, STK4, STRAP, STRN3, STX3,
STX7, SUB1, SUMO2, SUPT16H, SURF4, SVIL, SYK, SYNCRIP, SYNE1, SYNGR2, TAF15, TAGLN2, TALDO1, TANK, TBC1D10A, TBC1D2B, TBK1, TBKBP1, TCP1, TENM3, TEX10, TF, TFG, TFRC, TGM1,
TGM3, TIA1, TIAL1, TIMM44, TIMM50, TJP1, TKFC, TKT, TLN1, TMED10, TMED2, TMED9, TMEM160, TMEM8B, TMOD3, TMPO, TMX1, TNFRSF10B, TNFRSF1A, TNIK, TNK1, TNK2, TNPO1, TNPO2, TNRC6B,
TOMM34, TOMM70, TOP1, TP53BP1, TP53I3, TPD52, TPI1, TPM1, TPM3, TPR, TPT1, TRA2A, TRAF6, TRAP1, TRAPPC3, TRIM21, TRIM25, TRIM28, TRIM29, TRNT1, TSC1, TTC39B, TUBA1A, TUBA1B, TUBA1C,
TUBA3C, TUBA4A, TUBB, TUBB1, TUBB2A, TUBB3, TUBB4B, TXN, TYMP, U2AF2, U2SURP, UBA1, UBA52, UBC, UBE2L3, UBE2O, UBE2R2, UBQLN1, UBQLN2, UBXN1, UGDH, ULK3, UNC45A, UPF1, USO1,
USP1, USP12, USP46, VAC14, VAT1, VCAM1, VCL, VCP, VDAC2, VHL, VIM, VPS35, VPS45, VPS4B, VSNL1, VTA1, VTN, WASF2, WASHC2C, WASHC3, WASHC4, WBP2, WDR1, WDR11, WDR20,
WDR45B, WDR48, WDR62, WDR77, WEE1, WFDC1, WNK1, WWOX, WWP1, XPNPEP1, XPO1, XPO4, XPO5, XPO7, XPOT, XRCC5, XRCC6, XRN2, YAE1, YBEY, YBX1, YBX3, YTHDC2, YWHAB, YWHAE,
YWHAG, YWHAQ, YWHAZ, ZNFX1, ZW10, ZWILCH

Link: http://www.ncbi.nlm.nih.gov/gene/7430
